magnocellular interstitial nucleus of the posterior commissure
Mus musculus (genes given as human orthologs), Harmonizome dataset Allen Brain Atlas Adult Mouse Brain Tissue Gene Expression Profiles

Set type: tissue
Association: gene-tissue associations by differential expression of gene across tissues
Measurement: gene expression by in situ hybridization

High expression (455):
OR2B11 VAMP4 UGDH GRIN2D GSTCD TBC1D22A FFAR3 ANG MSL3 OR2AG1 B3GAT3 PSD4 ANKRD44 H2BC7 NRIP2 POLE LRR1 OR52B4 PCGF5 GPALPP1 NPAS1 HCRTR2 OR11H6 RBPMS2 PIGL
SACK1D TBC1D14 PPM1N DNAAF19 KIZ EFCAB7 PBK SV2A ALDOC GNRHR SLU7 CREBZF ZNF175 SPIN4 SERTAD3 SLC13A2 INIP FXYD3 CHCHD1 CTPS1 DDX11 TNFSF13 NDC1 CD83 BTBD16
TMEM87A BCL10 KIF20A PKP1 TRNT1 FEZ2 HSD17B6 AGXT2 SPACA9 EBPL HEXIM2 PLD5 GPR160 KCNK15 PIGY TUBGCP3 ODAD2 MARCHF3 PNLIPRP2 FGF21 ZBBX C14orf180 THOC5 PDCD1LG2 RFX6
PATE2 TMEM127 TMIGD1 MKRN1 GABPB1 USH2A TRIP11 DPEP2 TMEM39B PLAAT1 ZFYVE16 ACTL7B CFAP97 GCFC2 DSG4 NSUN4 DDX24 POPDC2 UGT2A2 POFUT1 SSBP1 LEFTY2 GMNC KNTC1 DAND5
CLEC4M NLRC5 AJUBA TINAGL1 C2CD4C C4orf50 LIMK1 MS4A8 ERMARD PHLPP1 ZNF605 MROH6 NBAS NT5C3A DNAJC4 LRFN3 PPIE PEG3 SHCBP1 MIA2 NR2C2 SLC25A21 IFT43 ZNF628 MYO3B
HPF1 ZNF726 PRC1 PAX3 RWDD3 SETX FAM81B POC1B CFAP20DC PAPLN ZCCHC17 RMDN2 TTC27 UCHL3 MTMR2 MRM3 ZNF329 ABCG8 OTX1 DLGAP5 TMEM216 LRRCC1 TIMM23 HMCN1 SLC15A4
CIB2 NDUFAF5 DUS2 MITD1 GALC DCAF11 MASTL NTAQ1 OSBPL9 TTC16 SMYD3 OBI1 TEKTL1 EPHA8 ZNF23 ZNF560 CLEC5A RANBP3 HVCN1 TRIM8 CCDC97 DAPK3 CLPP ZNF205 JADE3
MAPK1IP1L ZC3H12A SPAM1 AMTN DYNC2H1 CBX7 GTPBP4 RLN1 PITX2 ADAMTS16 SNX30 NKRF TUBD1 JPT2 UBAP1 BLOC1S5 COL15A1 TBC1D2B UPK3B MED11 GRAP DMAC2 HGD NMRAL1 GPR35
NCAPG2 MBNL1 HTR2C TAPT1 ARID4B GABRG2 ALDH5A1 C4orf46 BMPER SLC46A2 ZNF407 SYNJ2BP PRKX OR13C8 AGTRAP SGO2 BATF3 TNC NHS HEPACAM2 IFT122 FCRL1 COL16A1 STK32B DRD5
MICOS10 C11orf91 IKZF4 SSTR1 NOL10 SLC51B TRIM10 EBAG9 NDUFA9 GALNT6 KXD1 PTCRA GAS2L3 G6PC3 CYB5R4 ZNF597 PDE6C CUL9 KBTBD3 SERPINB9 ZNF606 CYSLTR1 HSD17B1 LTA4H F2RL2
TM2D3 XTBD1 ZNF566 LIN28B DMAC2L CFAP57 ZBTB11 CHORDC1 RNF135 RTKN REG1B HAAO FANCL UBE2J1 EDDM3B EIF2B3 TMEM126B ASL AGO3 IL4I1 COX15 ERI1 SNX13 NT5C3B DDX59
SCAF11 ZSCAN26 TRAF3IP2 FAIM2 MATN3 CTNNA3 NXPE3 CXCL6 DDX31 CDC7 RAD51B PLB1 ZNF786 GSTM1 ZCCHC18 SQSTM1 BBOF1 SCG5 LAD1 CHCHD4 LTBP3 ZNF622 IL33 PAQR3 NAALADL2
OPALIN GTSF1 IFIT1 NCBP3 RP1L1 LRRC47 NME5 DNASE1L2 RCAN2 WDR48 DCP2 SMCO1 PPP2R3A RBM39 ASB7 OSBPL1A TSTD2 SUPT16H CHFR COX7A2L FAM229B S100A8 MYRF CPA4 NOL7
WIPF2 LPCAT1 SLC38A10 CDHR4 TNNI1 GLS2 SIKE1 LEMD3 CHAT CCDC187 AGGF1 ZPLD1 AKAP7 CERS3 SMAD9 PTPRH MAP4K2 UNC5B TERF2 GALNTL5 MGAT4C CXCL2 KRTAP13-2 MEX3D SMAP2
CLNK MED21 TPH1 ESRRB RFX7 BIRC7 EME1 EIF4A2 SEMA4D ERICH3 PRIM1 TAS2R16 ICE2 GPR20 MMACHC ERBB3 PHYKPL RASSF1 VDR FAM111A ASB1 MVK HSPA9 ASF1A CTNS
CDH24 PAWR SPMAP1 ZNF689 SLC24A1 GAP43 TMEM89 MIER1 USP42 NOVA1 DMBX1 FLYWCH1 LSG1 TARM1 ADGRV1 KRTDAP CAPN15 SERPINB12 NSRP1 PRSS21 MRPS24 ANKRD61 TMPRSS3 TRIM66 BPNT2
KCNH8 DNHD1 FASTKD2 ZNF395 FASTKD1 OR10Q1 GPT2 PKIB DGKQ FAM89A SDSL THAP4 UAP1L1 MED19 CSF1 TCERG1 SRI ZNF780A PRDX6 INVS PI4KA CFAP141 RTL6 IQCB1 TEX36
CIMIP5 CPXM1 PRPF19 ZNF354B PTGFR SLC67A1 MAP2K3 MRGBP LRRC38 CACHD1 UBQLNL DCTN4 NR1H4 ZBTB7A ZDHHC17 SLC22A23 WNT3A ASPA SNRPD1 RXFP2 MINDY1 MAST2 RAB11A CEP112 DNM2
BAIAP2L2 MAB21L1 ACSS1 NFKB1 BRD1

Low expression (400):
DHX40, RMND5B, SDCBP2, TCIM, GPN2, ZNF770, HABP2, TSTD1, RAB17, MRC2, STX2, ITIH1, FOXO1, CST9L, ADH7, TSPAN31, CEP152, ELOVL3, QPCT, F2, CNKSR2, SEH1L, MAPK4, IPMK, GSTM4,
NIPSNAP3A, MANBAL, STARD6, FRG1, SHBG, TRIML1, STEAP1, STRA6, KCNV1, FAIM, REM2, ITGB3BP, MOB1B, TXK, TBX4, PPP1R14B, PLA2G10, GUCA1B, RSPO2, LPAR3, GDF9, XYLB, GRAP2, PROCR, MS4A1,
KRT24, JMJD4, TBCK, ITIH4, PCDHGC5, CIP2A, ADAM11, CDKN2AIP, ADA, HS1BP3, CALU, CNTF, CISD3, FOXR1, PTPMT1, DIABLO, B4GALT2, SGCA, C19orf25, SSMEM1, WDR76, CNTD1, BCL9L, SCN11A, CASP3,
DIO3, TRH, COP1, EGFL6, IFNGR2, BCL7C, CCL2, GAB3, CPXCR1, TAS2R13, HMGCLL1, SLC22A12, DDN, TMPRSS5, OTOL1, CDH26, KIF11, PCDH8, PLEKHO2, ERLIN2, BRMS1, CYP2U1, CLEC12B, ADRA2A, LHX6,
H2AZ2, S100A5, OR5I1, ST6GALNAC6, MFAP5, ROR1, PPAT, OTOP1, CCL22, GBP4, NIFK, TMUB1, CEP162, DPP3, CLDN10, FHL2, IFNA4, PARP14, PPFIA2, ATP6V0A4, HIVEP3, RBM44, STC1, DDR2, TMT1B,
URB2, MCEE, IL12RB2, HEPH, GPR87, SLC36A3, NSMCE1, GSAP, TDRD3, CYP20A1, GGT6, NAB2, UGT2A3, EYA1, LPO, DCBLD1, S100A9, GSDMA, FNDC3B, C1orf56, HTR3B, ZNF613, ADGRA2, CDC37, PAFAH2,
GCC2, PFN4, TRIM25, ANO9, LCLAT1, OTUB2, ZBTB44, NXNL2, MYH3, SNTA1, BAIAP2L1, RFC3, KERA, RCC1L, CCR9, GCGR, IL20RA, SLC68A1, TMEM88, SCNN1A, RAB39A, C19orf38, PDIA5, ZNF672, KRT27,
OR13A1, RDM1, TOR1A, BCL2L10, IL2RB, ALOX12, TMCO4, HOXD3, KCNQ4, MTPN, SLC22A25, MUCL3, ATAD2, PRRG4, OAS1, RFTN2, MYH4, CA5B, SOX30, CXCR5, FAM178B, NLRX1, CCDC70, GATA4, HOXB5,
ZMAT5, MOGAT1, ZNF148, VPS16, ADORA1, DDAH2, SLC39A6, ACOT8, SCGB1A1, HBP1, NHSL1, XKR7, CPLX4, AQR, SP6, BRD10, CPA2, S100A14, H3C8, C5orf47, LAMA3, SYDE1, CASP8, SSC4D, CFAP119,
AHSG, CXCR3, PRDX4, GTF3C4, HOMER3, MDFIC, KRT31, CRTC2, IL16, CD28, STAT5B, TM4SF4, PKP2, NABP2, CCDC59, TRIM27, LIN54, CD4, VSX1, AADAT, JMJD8, INSRR, GEMIN8, PIPOX, CACNA1S,
YOD1, ZNF469, STX19, METRNL, TXN, TUBA1B, DCUN1D3, SLC38A11, HAO1, CYP3A7, IL17RD, GLG1, GLP2R, DMRT2, HPSE, SIL1, THYN1, RCC1, COL5A1, EDARADD, ITPRIP, MPIG6B, CCDC154, PEBP4, HSPB2,
C19orf67, SHISAL2B, LAPTM4B, NUTF2, ZNF362, MAN2A2, SLC35D4, SLC26A4, CCDC80, CYREN, ANKLE1, HMGCL, LOC100652824, CORO1A, SULT2B1, P4HA2, TTR, ANKRD2, ARPP19, MTX1, ITK, GDNF, ACSM3, PHF5A, GGH,
SLC3A2, CENPT, ACER1, GALK1, FLJ22184, GINS3, CRYGB, SPATA25, EYA2, ZCCHC4, NIPA2, MFAP4, RRP36, DHX29, PLA2G4D, PRELP, ESR2, STK26, FTCD, CASQ1, SKA2, SPON2, DDIT4, RASL11B, KCTD6,
TMEM101, SLC38A7, RPAIN, SPTLC3, ITPRIPL1, MTHFD1L, VIPR1, SSTR5, BCL2L11, GPR34, THUMPD1, SH3TC2, ZNF775, SLC4A1, BUB1, MEF2D, ROR2, S100A3, MTR, CCDC28B, MYO5C, THRSP, PCIF1, NSD1, ZNF474,
RNF7, EVPL, OAZ3, NLRP4, OCM, RADX, PPP1R9B, TMEM267, PRSS22, DHRS7, PODN, NEUROG2, LCOR, PCDHGA3, NUAK1, VNN1, IL24, ACE2, PAX5, CHRM4, VILL, LRRK2, ZFAND5, PRLHR, LY86,
FEZF2, ABHD2, FRZB, POLR2D, PROZ, MAGEB18, COL7A1, DGKI, GPR174, KMO, LYG1, POFUT4, TREML1, TENM4, MLEC, C11orf24, IL1R2, LCK, LCP1, SLC16A12, TLR6, FGD2, ACSS3, PTPRS, RBP1
